# D1 dopamine receptor binding

Organism: Bos taurus
Source: Gene Ontology annotations
Aspect: molecular function
Evidence codes: IBA biological aspect of ancestor; IEA electronic annotation; ISS sequence or structural similarity

Binding to a D1 dopamine receptor.

Genes annotated directly (4):
- VPS35 (VPS35 retromer complex component): enables, IEA
- ARRB2 (arrestin beta 2): enables, IEA; IBA
- PTGER1 (prostaglandin E receptor 1): enables, IEA
- CAV2 (caveolin 2): enables, ISS PMID:15569306

Identifier: GO:0031748
Synonyms: D1A dopamine receptor binding
Parent terms: is a dopamine receptor binding
